# regulation of vascular endothelial growth factor signaling pathway (GO:1900746)

Organism: Mus musculus
Source: miEAA, GO Annotations indirect mature

microRNAs (41):
- mmu-miR-466m-3p
- mmu-miR-204-5p
- mmu-miR-466f-3p
- mmu-miR-26a-5p
- mmu-miR-190a-5p
- mmu-miR-466o-3p
- mmu-miR-694
- mmu-miR-466i-3p
- mmu-miR-340-5p
- mmu-miR-329-3p
- mmu-miR-144-3p
- mmu-miR-181a-5p
- mmu-miR-5114
- mmu-miR-3966
- mmu-miR-298-5p
- mmu-miR-3105-5p
- mmu-miR-101a-3p
- mmu-miR-490-3p
- mmu-miR-34a-5p
- mmu-miR-34a-3p
- mmu-miR-421-3p
- mmu-miR-362-3p
- mmu-miR-875-3p
- mmu-miR-211-5p
- mmu-miR-532-3p
- mmu-miR-669h-5p
- mmu-miR-717
- mmu-miR-3097-3p
- mmu-miR-139-5p
- mmu-miR-124-5p
- mmu-miR-335-3p
- mmu-miR-490-5p
- mmu-miR-3079-3p
- mmu-miR-5046
- mmu-miR-1929-5p
- mmu-miR-101b-3p
- mmu-miR-335-5p
- mmu-miR-324-3p
- mmu-miR-1958
- mmu-miR-1969
- mmu-miR-3969
